Phenotype: larval VUM motor neuron
Species: Drosophila melanogaster
Database: FlyBase phenotype annotations (phenotypic class, or the anatomical structure affected)
Description: Motor neuron that develops from a VUM precursor (midline precursors 4-6) (Crews, 2019). There are three of these cells per segment (Schmid et al., 1999). They are modulatory motor neurons; in A1-7, one VUM motor neuron innervates the dorsal muscles, one innervates the ventral muscles, and one innervates the lateral muscles. These neurons are all octopaminergic and tyraminergic (Stocker et al., 2018).
Identifier: FBbt:00110181
Synonyms: larval vumTDC2 neuron; mVUM; ventral unpaired motorneuron; Vm; VUM motorneuron
Parent terms: is a larval VUM neuron; is a embryonic/larval motor neuron; is a type II motor neuron; is a larval octopaminergic neuron; is a larval tyraminergic neuron; is a larval glutamatergic neuron
Child terms with annotated genes: larval dorsal VUM motor neuron (3); larval ventral VUM motor neuron (3); larval lateral VUM motor neuron (3)

Genes whose perturbation gives this phenotype (3):
- eve (even skipped): eve<ΔRP2A> PMID:24560702
- mam (mastermind): mam<ΔC> (embryonic stage 16, increased number) PMID:22046261
- N (Notch): N<55e11> (embryonic stage 16, increased number) PMID:22046261

Further genes annotated to more specific terms (3):
- oc (ocelliless)
- sim (single-minded)
- sli (slit)
